# MBD4 (part 2 of 3)

Organism: Homo sapiens
Source: Harmonizome dataset ENCODE Transcription Factor Targets
Set type: transcription factor
Association: target gene-transcription factor associations by binding of transcription factor near transcription start site of gene
Measurement: transcription factor DNA-binding by ChIP-seq

methyl-CpG binding domain protein 4. The protein encoded by this gene is a member of a family of nuclear proteins related by the presence of a methyl-CpG binding domain (MBD). These proteins are capable of binding specifically to methylated DNA, and some members can also repress transcription from methylated gene promoters. This protein contains an MBD domain at the N-terminus that functions both in binding to methylated DNA and in protein interactions and a C-terminal mismatch-specific glycosylase domain that is involved in DNA repair. Alternatively spliced transcript variants encoding multiple isoforms have been observed for this gene. [provided by RefSeq, Jan 2013] (NCBI Entrez Gene Database, 8930)

Genes, continued:
HMCES, HMG20A, HMGA1, HMGA2, HMGB2, HMGCL, HMGCR, HMGCS1, HMGN2, HMGN4, HMGXB3, HMMR, HMOX2, HNF1A, HNF1B, HNF4A, HNMT, HNRNPA1, HNRNPA1L2, HNRNPA1P10, HNRNPA2B1, HNRNPA3, HNRNPC, HNRNPD, HNRNPDL,
HNRNPF, HNRNPH1, HNRNPH3, HNRNPK, HNRNPL, HNRNPLL, HNRNPU, HNRNPUL1, HNRNPUL2, HNRNPUL2-BSCL2, HOMEZ, HOOK1, HOOK2, HOOK3, HOXD1, HP, HPCAL1, HPD, HPN, HPR, HPS3, HPS5, HROB, HS1BP3, HS2ST1,
HS3ST3B1, HS6ST1, HSCB, HSD11B2, HSD17B11, HSD17B4, HSD3B7, HSDL2, HSF2, HSF2BP, HSF4, HSP90AB1, HSP90B1, HSPA1L, HSPA4, HSPA4L, HSPA5, HSPA6, HSPA8, HSPA9, HSPB1, HSPB9, HSPBAP1, HSPD1, HSPE1,
HSPE1-MOB4, HUS1, HYAL2, HYAL3, HYCC2, IARS1, IBTK, ICAM1, ICE1, ICE2, ID1, ID2, ID3, IDE, IDH1, IDH3B, IDI1, IDUA, IER2, IER3, IER5, IFI35, IFITM3, IFNAR1, IFNGR1,
IFRD2, IFT172, IFT38, IFT46, IFT52, IFT56, IFT70A, IFT70B, IFT80, IFT81, IFT88, IFTAP, IGDCC3, IGF2-AS, IGF2BP1, IGF2BP3, IGFALS, IGFBP1, IGHMBP2, IGSF23, IHH, IK, IKBKG, IL11RA, IL17RB,
IL17RC, IL17RE, IL1R1, IL1RAP, IL27, IL32, IL4I1, IL6R, IL6ST, ILF2, ILF3, ILK, IMMT, IMP3, IMP4, IMPA2, IMPDH2, INAFM1, INAVA, INCA1, INF2, ING1, ING4, ING5, INHA,
INHBC, INHBE, INKA2, INO80B, INO80B-WBP1, INO80C, INO80D, INO80E, INPP1, INPP5D, INSIG2, INSM2, INTS1, INTS10, INTS12, INTS14, INTS2, INTS4, INTS5, INTS6, INTS7, INTS8, INTS9, IPMK, IPO13,
IPO4, IPO7, IPO8, IPPK, IQCK, IQGAP2, IREB2, IRF2, IRF2BP1, IRF2BP2, IRF2BPL, IRF9, IRGQ, IRX3, ISG20, ISM2, ISOC1, ISOC2, IST1, ISY1, ISY1-RAB43, ISYNA1, ITCH, ITFG2, ITGA1,
ITGA6, ITGAE, ITGAV, ITGB1, ITGB1BP1, ITGB3BP, ITIH2, ITIH3, ITM2B, ITPA, ITPKA, ITPR1, ITPR2, ITPRID2, IVNS1ABP, IWS1, JADE1, JAG1, JARID2, JKAMP, JMJD4, JMJD6, JPH4, JPT1, JPX,
JRK, JTB, JUN, JUNB, JUND, KAAG1, KANK1, KANSL1L, KANSL2, KANSL3, KARS1, KAT2A, KAT5, KAT6A, KAT7, KAT8, KATNA1, KATNB1, KAZALD1, KBTBD3, KBTBD4, KBTBD6, KBTBD7, KCNB1, KCNG3,
KCNQ1OT1, KCTD10, KCTD13, KCTD18, KCTD2, KCTD20, KCTD21, KCTD3, KCTD5, KCTD7, KCTD9, KDELR1, KDM1A, KDM3A, KDM3B, KDM4A, KDM4B, KDM4C, KDM4D, KDM5A, KDM5B, KDM5D, KDM7A, KDM8, KDSR,
KGD4, KHDC4, KHK, KHNYN, KIAA0319L, KIAA0513, KIAA0586, KIAA0753, KIAA1586, KIAA1958, KIAA2013, KICS2, KIF11, KIF13A, KIF16B, KIF18B, KIF1C, KIF20A, KIF20B, KIF21A, KIF22, KIF27, KIF2A, KIF2C, KIF3B,
KIF6, KIF9, KIFBP, KIFC3, KIZ, KLB, KLC2, KLC4, KLF6, KLF7, KLF9, KLHDC10, KLHDC2, KLHDC3, KLHL11, KLHL12, KLHL18, KLHL20, KLHL21, KLHL22, KLHL27, KLHL28, KLHL5, KLHL7, KLKB1,
KLLN, KMT2A, KMT2D, KMT2E, KMT5A, KMT5B, KNL1, KNOP1, KNTC1, KPNA2, KPNA3, KPNA4, KPNA5, KPNA6, KPNA7, KPNB1, KPTN, KRABD5, KRCC1, KREMEN2, KRI1, KRR1, KRT18, KRT8, KRTAP3-1,
KRTAP5-7, KRTCAP2, KXD1, KYAT1, KYNU, L2HGDH, L3HYPDH, LACTB2, LAG3, LAMA5, LAMB1, LAMB2, LAMP1, LAMTOR2, LAMTOR3, LAMTOR5, LANCL1, LAP3, LAPTM4A, LAPTM4B, LARP1B, LARP4, LARP7, LARS1, LARS2,
LASP1, LATS1, LBR, LBX2, LCA5, LCAT, LCK, LCLAT1, LCMT1, LCMT2, LDAH, LDHA, LDHD, LDLR, LDLRAD1, LEAP2, LEMD2, LEMD3, LENG8, LENG9, LEO1, LEPR, LEPROT, LETM1, LETM2,
LETMD1, LGALS3BP, LGALS8, LGALS8-AS1, LGALSL, LGI4, LGR4, LGR5, LIAS, LIG4, LIME1, LIMS1, LIN28B, LIN54, LIN7A, LIN7B, LIN7C, LIN9, LINC00235, LINC00239, LINC00242, LINC00261, LINC00273, LINC00313, LINC00324,
LINC00339, LINC00482, LINC00525, LINC00526, LINC00574, LINC00612, LINC00652, LINC00862, LINC01011, LINC01465, LINC01547, LINC02875, LINC02908, LIPT1, LIPT2, LITAF, LLGL1, LLGL2, LLPH, LMCD1, LMF2, LMNB1, LMNTD2, LMTK1, LNP1,
LNPEP, LOC100128164, LOC100128361, LOC100128398, LOC100129046, LOC100129361, LOC100129518, LOC100130451, LOC100130691, LOC100131496, LOC100131564, LOC100131691, LOC100132215, LOC100132352, LOC100132356, LOC100133091, LOC100133315, LOC100268168, LOC100270804, LOC100286922, LOC100287042, LOC100287944, LOC100288842, LOC100288846, LOC100289230,
LOC100289361, LOC100289495, LOC100289511, LOC100289561, LOC100294362, LOC100379224, LOC100422737, LOC100499194, LOC100499484, LOC100505549, LOC100505782, LOC100506023, LOC100506071, LOC100506083, LOC100506207, LOC100506368, LOC100506548, LOC100506746, LOC100506804, LOC100507053, LOC100507140, LOC100507217, LOC100507250, LOC100507373, LOC100507557,
LOC100630918, LOC100630923, LOC100652770, LOC113230, LOC143666, LOC145783, LOC145837, LOC148413, LOC150776, LOC256880, LOC257396, LOC284950, LOC286059, LOC286190, LOC339803, LOC344967, LOC374443, LOC391322, LOC400548, LOC440028, LOC440600, LOC643339, LOC643770, LOC644656, LOC644961,
LOC646626, LOC646903, LOC648987, LOC652276, LOC653486, LOC728175, LOC728613, LOC728730, LOC728752, LOC730101, LOC730668, LOC81691, LOC93622, LONP1, LONP2, LONRF1, LPIN1, LPIN3, LPP, LPP-AS2, LPXN, LRBA, LRIF1, LRIG2, LRP1,
LRP10, LRP5, LRP6, LRPPRC, LRR1, LRRC1, LRRC37A3, LRRC40, LRRC41, LRRC45, LRRC46, LRRC57, LRRC59, LRRC61, LRRC8A, LRSAM1, LSG1, LSM1, LSM14A, LSM5, LSMEM2, LTA4H, LTAP1, LTV1, LUC7L,
LUC7L2, LUC7L3, LURAP1L, LYNX1, LYPLA2, LYPLAL1, LYRM1, LYRM2, LYRM4, LYRM7, LYSMD1, LYZ, LZIC, LZTR1, LZTS2, LZTS3, M6PR, MAD2L1, MAD2L1BP, MADD, MAEA, MAF, MAF1, MAFB, MAFG,
MAFG-AS1, MAGEF1, MAGOHB, MAIP1, MAK16, MAL2, MALAT1, MALSU1, MAML1, MAMSTR, MAN1A1, MAN2A1, MAN2C1, MANBAL, MANEA, MANF, MANSC1, MAOB, MAP1LC3B, MAP2K3, MAP2K6, MAP2K7, MAP3K11, MAP3K12, MAP3K14,
MAP3K4, MAP3K7, MAP3K8, MAP4K3, MAP4K4, MAPDA, MAPK13, MAPK14, MAPK1IP1L, MAPK3, MAPK6, MAPK7, MAPK8IP3, MAPKAPK5, MAPKAPK5-AS1, MAPKBP1, MAPRE1, MARCHF6, MARCHF7, MARCHF8, MARCHF9, MARCKS, MARF1, MARS2, MAST2,
MASTL, MAT1A, MAT2A, MATCAP1, MATCAP2, MATN3, MATN4, MATR3, MAU2, MAVS, MAZ, MBD1, MBD5, MBD6, MBIP, MBL2, MBLAC1, MBLAC2, MBNL2, MBTD1, MBTPS1, MC1R, MCAT, MCCC1, MCCC2,
MCCD1, MCEE, MCFD2, MCL1, MCM10, MCM3, MCM3AP, MCM4, MCM7, MCM8, MCOLN1, MCRIP1, MCRS1, MCTS2, MDC1, MDH1, MDH1B, MDH2, MDK, MDM2, MDM4, MDN1, MDP1, MEA1, MEAF6,
MED11, MED13, MED16, MED17, MED18, MED20, MED22, MED23, MED24, MED25, MED28, MED31, MED4, MED7, MEF2A, MEGF8, MEIS1, MELTF, MEMO1, MEPCE, MERTK, MEST, MET, METAP1, METAP1D,
METAP2, METTL1, METTL15, METTL17, METTL18, METTL21A, METTL23, METTL25, METTL26, METTL2A, METTL2B, METTL3, METTL4, METTL5, METTL6, METTL8, METTL9, MEX3C, MEX3D, MFAP1, MFAP3, MFAP3L, MFN1, MFN2, MFSD1,
MFSD11, MFSD8, MGA, MGAT1, MGAT2, MGAT4A, MGAT4B, MGC72080, MGME1, MGRN1, MGST2, MGST3, MIA2, MIB2, MICALL2, MICOS10, MICOS10-NBL1, MIDEAS, MIDN, MIEN1, MIER1, MIF, MIF4GD, MIMS2, MIMT1,
MINDY1, MINDY2, MIPOL1, MIR1185-1, MIR1224, MIR1227, MIR1229, MIR1248, MIR1281, MIR1292, MIR1304, MIR143, MIR145, MIR146B, MIR148A, MIR153-1, MIR1538, MIR1539, MIR17, MIR17HG, MIR181A2HG, MIR18A, MIR1908, MIR191, MIR1915,
MIR1915HG, MIR194-2, MIR19A, MIR19B1, MIR20A, MIR21, MIR22HG, MIR2392, MIR26B, MIR300, MIR3124, MIR3128, MIR3131, MIR3142, MIR3148, MIR3150B, MIR3153, MIR3175, MIR3176, MIR3178, MIR3184, MIR3188, MIR3189, MIR3190, MIR3191,
MIR3193, MIR320A, MIR320C1, MIR324, MIR3609, MIR3613, MIR3615, MIR3646, MIR3648-1, MIR3651, MIR3652, MIR3655, MIR3656, MIR3677, MIR3678, MIR3682, MIR3687-1, MIR375, MIR376A1, MIR376A2, MIR376B, MIR376C, MIR3908, MIR3912, MIR3913-1,
MIR3913-2, MIR3925, MIR3928, MIR3936HG, MIR423, MIR425, MIR4257, MIR4258, MIR4309, MIR4317, MIR4426, MIR4429, MIR4434, MIR4437, MIR4449, MIR4453, MIR4453HG, MIR4469, MIR4470, MIR4505, MIR4519, MIR4521, MIR4522, MIR4638, MIR4645,
MIR4647, MIR4651, MIR4673, MIR4690, MIR4692, MIR4707, MIR4716, MIR4727, MIR4729, MIR4734, MIR4738, MIR4756, MIR4757, MIR4761, MIR4775, MIR4781, MIR4784, MIR483, MIR484, MIR549A, MIR611, MIR612, MIR618, MIR629, MIR632,
MIR636, MIR638, MIR639, MIR654, MIR663A, MIR663B, MIR7-3, MIR7-3HG, MIR760, MIR933, MIRLET7I, MIS12, MIS18A, MIS18BP1, MISO1, MITD1, MIX23, MKKS, MKRN2, MKS1, MLF2, MLH1, MLKL, MLLT1, MLLT10,
MLLT6, MLST8, MLX, MLXIP, MLXIPL, MMAA, MMAB, MMACHC, MMADHC, MMD, MMP11, MMP14, MMP15, MMS19, MMUT, MNAT1, MNMIP1, MNT, MNX1, MOB1B, MOB4, MOCOS, MOCS2, MOCS3, MOGAT1,
MOGAT2, MOGAT3, MOGS, MORC2, MORF4L1, MOSMO, MOV10, MPC1, MPC2, MPDU1, MPHOSPH10, MPHOSPH6, MPLKIP, MPND, MPPE1, MPV17, MPZL3, MRE11, MRFAP1, MRGBP, MRI1, MRM1, MRM3, MRNIP, MROH8,
MRPL1, MRPL10, MRPL11, MRPL12, MRPL13, MRPL14, MRPL15, MRPL16, MRPL17, MRPL18, MRPL19, MRPL2, MRPL20, MRPL21, MRPL22, MRPL23-AS1, MRPL24, MRPL27, MRPL3, MRPL30, MRPL32, MRPL33, MRPL35, MRPL36, MRPL38,
MRPL39, MRPL4, MRPL40, MRPL42, MRPL43, MRPL44, MRPL46, MRPL47, MRPL48, MRPL49, MRPL50, MRPL51, MRPL52, MRPL53, MRPL54, MRPL55, MRPL58, MRPS10, MRPS11, MRPS14, MRPS15, MRPS16, MRPS17, MRPS18C, MRPS21,
MRPS22, MRPS23, MRPS25, MRPS26, MRPS27, MRPS28, MRPS30, MRPS31, MRPS33, MRPS34, MRPS35, MRPS5, MRPS7, MRPS9, MRS2, MRTO4, MSH2, MSH3, MSH4, MSH6, MSL1, MSL2, MSMO1, MSRB1, MST1,
MST1L, MST1P2, MSTO1, MT2A, MTAP, MTARC1, MTBP, MTCH2, MTERF1, MTERF3, MTERF4, MTF2, MTFP1, MTFR2, MTG1, MTG2, MTHFD1, MTHFD1L, MTHFD2, MTHFD2L, MTIF2, MTIF3, MTMR2, MTMR4, MTMR9,
MTNAP1, MTO1, MTR, MTREX, MTRF1L, MTSS2, MTTP, MTUS1, MTVR2, MTX2, MTX3, MUM1, MUS81, MVB12A, MVD, MVK, MVP, MXD1, MXI1, MYADM, MYADML2, MYBBP1A, MYC, MYCBP2, MYD88,
MYDGF, MYG1, MYH7B, MYL12A, MYL5, MYL6, MYL6B, MYLK-AS1, MYNN, MYO19, MYO1B, MYO9B, MYORG, MYRF-AS1, MZF1, MZT2A, N4BP1, N4BP2, N4BP2L2, NAA15, NAA20, NAA25, NAA38, NAA50, NAA80,
NAB1, NAB2, NABP1, NACA, NACC1, NADK2, NAE1, NAGA, NAGK, NAGLU, NAGPA, NANOS1, NANP, NAP1L1, NAPA, NAPEPLD, NARF, NARS1, NARS2, NAT10, NAT8, NAT9, NBAS, NBEAL1, NBPF1,
NBR1, NBR2, NCAPD2, NCAPD3, NCAPG, NCAPH, NCAPH2, NCBP1, NCBP2, NCBP3, NCDN, NCEH1, NCK1, NCOA3, NCOA4, NCOA5, NCOA6, NCOA7, NCOR1, NCR3LG1, NCSTN, NDC1, NDC80, NDE1, NDEL1,
NDRG1, NDRG2, NDRG3, NDUFA10, NDUFA11, NDUFA12, NDUFA13, NDUFA2, NDUFA3, NDUFA5, NDUFA6, NDUFA7, NDUFAB1, NDUFAF1, NDUFAF3, NDUFAF4, NDUFAF5, NDUFAF6, NDUFAF7, NDUFB10, NDUFB2, NDUFB3, NDUFB5, NDUFB6, NDUFB7,
NDUFC1, NDUFC2, NDUFC2-KCTD14, NDUFS1, NDUFS3, NDUFS4, NDUFS5, NDUFS6, NDUFS7, NEAT1, NECAB3, NECAP1, NECAP2, NECTIN2, NEDD4L, NEDD8, NEDD8-MDP1, NEK10, NEK11, NEK2, NEK3, NEK6, NEK7, NEK8, NEK9,
NELFA, NELFB, NEMF, NEMP2, NEU1, NEU4, NEURL2, NEURL3, NFAT5, NFATC2IP, NFATC3, NFATC4, NFE2, NFE2L1, NFE2L2, NFIA, NFIL3, NFKB1, NFKBIA, NFKBIL1, NFRKB, NFS1, NFU1, NFX1, NFXL1,
NFYA, NFYC, NGDN, NGEF, NGLY1, NGRN, NHEJ1, NHERF1, NHLRC1, NHLRC2, NHLRC3, NHSL1, NID1, NIF3L1, NIFK, NINJ1, NINL, NIP7, NIPSNAP1, NIT2, NKAP, NKAPD1, NKAPP1, NKD1, NKIRAS1,
NKIRAS2, NKRF, NKX2-1, NLRC4, NLRX1, NMD3, NME1, NME1-NME2, NME2, NME3, NME4, NMNAT1, NMRAL1, NMT1, NOA1, NOB1, NOC3L, NOCT, NOL10, NOL11, NOL12, NOL3, NOL4L, NOL6, NOL7,
NOL8, NOL9, NOLC1, NOM1, NOP10, NOP14, NOP14-AS1, NOP16, NOP2, NOP53, NOP56, NOP58, NOP9, NOSIP, NOXO1, NPAS2, NPAS4, NPAT, NPB, NPC1, NPC1L1, NPDC1, NPLOC4, NPM1, NPM2,
NPM3, NPRL2, NPTXR, NQO1, NQO2, NR0B2, NR1D1, NR1D2, NR1H2, NR1H3, NR1H4, NR1I3, NR2C1, NR2F1, NR2F2, NR2F6, NR6A1, NRAS, NRBF2, NRBP1, NRDC, NRDE2, NRN1L, NRSN2, NSD2,
NSFL1C, NSL1, NSMCE1, NSMCE2, NSRP1, NSUN3, NSUN4, NSUN5, NSUN6, NT5C, NT5C3A, NT5DC1, NT5DC2, NT5E, NTHL1, NUBP1, NUBPL, NUCKS1, NUCLEOLIN, NUDC, NUDCD1, NUDCD2, NUDCD3, NUDT13, NUDT15,
NUDT21, NUDT22, NUDT3, NUDT4, NUDT4B, NUDT5, NUDT6, NUDT7, NUDT8, NUDT9, NUF2, NUFIP1, NUFIP2, NUP107, NUP133, NUP153, NUP155, NUP205, NUP210, NUP214, NUP35, NUP37, NUP42, NUP43, NUP50,
NUP54, NUP62, NUP85, NUP88, NUP93, NUP98, NUS1, NUTF2, NVL, NXF1, NXT1, NXT2, OARD1, OAZ1, OBI1, OBSL1, OCEL1, OCLN, ODAD3, ODAD4, ODC1, ODR4, OGA, OGDH, OGFOD1,
OGFOD2, OGFR, OGG1, OGT, OLA1, OLMALINC, OPA1, OPA3, ORAI3, ORC1, ORC2, ORC3, ORC4, ORC6, ORMDL1, ORMDL3, OSBPL2, OSBPL6, OSBPL8, OSCAR, OSER1, OSGEP, OSGEPL1, OSGIN1, OST4,
OTUD7B, OTULIN, OTX1, OXA1L, OXLD1, OXSM, OXSR1, P2RY11, P3H3, P3H4, P4HA1, P4HB, PA2G4, PA2G4P4, PAAF1, PABIR1, PABPC1, PABPC1L, PABPN1, PACSIN2, PACSIN3, PAFAH1B2, PAFAH2, PAGR1, PAH,
PAICS, PAIP2, PAK1IP1, PALB2, PAN2, PANK1, PANK2, PANK3, PAOX, PAPOLA, PAPOLG, PAQR4, PAQR8, PARD6A, PARD6B, PARK7, PARL, PARN, PARP2, PARP3, PARP9, PARPBP, PART1, PASK, PATL1,
PATZ1, PAWR, PAXBP1, PBK, PBLD, PBRM1, PBX2, PBX3, PC, PCBD2, PCBP1, PCBP1-AS1, PCBP2, PCCA, PCCB, PCDH1, PCED1A, PCF11, PCGF1, PCGF2, PCGF5, PCID2, PCIF1, PCK1, PCK2,
PCLAF, PCM1, PCMT1, PCMTD1, PCNA, PCNA-AS1, PCNP, PCNX3, PCNX4, PCSK9, PCTP, PCYOX1, PCYT1A, PCYT2, PDAP1, PDCD10, PDCD11, PDCD2, PDCD5, PDCD6, PDCD6IP, PDCD7, PDCL3, PDE12, PDE4A,
PDE4D, PDE6D, PDE8A, PDF, PDHB, PDIA4, PDIA5, PDK1, PDK2, PDP2, PDPK1, PDRG1, PDS5A, PDSS2, PDXP, PDZD9, PEAK1, PEBP1, PECR, PEDS1, PEDS1-UBE2V1, PEG10, PEG3, PELO, PELP1,
PEMT, PER2, PET117, PEX1, PEX10, PEX12, PEX13, PEX14, PEX19, PEX2, PEX3, PEX39, PEX6, PFAS, PFDN4, PFDN5, PFKFB4, PFKM, PFN1, PFN2, PFN4, PGAM1, PGAM5, PGAP1, PGAP2,
PGAP3, PGBD2, PGC, PGD, PGGT1B, PGK1, PGLS, PGP, PGRMC2, PGS1, PHACTR4, PHAF1, PHAX, PHB1, PHB2, PHETA1, PHF1, PHF10, PHF12, PHF14, PHF19, PHF20, PHF21A, PHF23, PHF5A,
PHF8, PHGDH, PHIP, PHKG2, PHLDA1, PHLDA2, PHLPP1, PHOSPHO2, PHOSPHO2-KLHL23, PHPT1, PHRF1, PHTF1, PHTF2, PHYHIPL, PIAS1, PIF1, PIGB, PIGC, PIGF, PIGL, PIGM, PIGO, PIGU, PIGV, PIGW,
PIH1D1, PIH1D2, PIK3CA, PIK3R2, PIK3R3, PIKFYVE, PIM1, PIM3, PIP4K2B, PIP4P1, PIP5K1A, PIPOX, PITHD1, PITPNM1, PITX1, PITX2, PIWIL2, PJA2, PJVK, PKD2L2, PKDCC, PKIB, PKIG, PKLR, PKM,
PKMYT1, PKN2, PKNOX1, PKP4, PLA2G15, PLA2G2E, PLAG1, PLAGL2, PLCG1, PLCXD1, PLD1, PLEC, PLEKHA3, PLEKHA7, PLEKHA8, PLEKHA8P1, PLEKHB2, PLEKHF2, PLEKHG2, PLEKHG4, PLEKHH3, PLEKHJ1, PLEKHM3, PLGLA, PLIN2,
PLK1, PLK3, PLK4, PLLP, PLOD2, PLOD3, PLPP3, PLPP6, PLS1, PLXDC1, PLXNB1, PMF1, PMF1-BGLAP, PMM2, PMPCA, PMPCB, PMS1, PMS2, PMS2P4, PMVK, PNISR, PNKD, PNMA1, PNMT, PNN,
PNO1, PNP, PNPLA3, PNPO, PNPT1, PNRC1, PNRC2, POC1A, POC1B, POC1B-GALNT4, POC5, POFUT1, POFUT3, POFUT4, POGK, POGLUT1, POGLUT2, POGLUT3, POLB, POLDIP3, POLE2, POLE3, POLE4, POLG, POLG2,
POLH, POLI, POLM, POLQ, POLR1A, POLR1B, POLR1C, POLR1E, POLR1F, POLR1G, POLR1H, POLR2A, POLR2B, POLR2C, POLR2D, POLR2H, POLR2I, POLR2K, POLR2L, POLR2M, POLR3A, POLR3B, POLR3D, POLR3E, POLR3F,
POLR3G, POLR3H, POLRMT, POMK, POMT1, PON2, POP1, POP5, POR, POT1, POU2F1, PPA2, PPARD, PPARGC1A, PPAT, PPCS, PPFIBP1, PPIA, PPIB, PPID, PPIF, PPIG, PPIH, PPIL1, PPIL3,
PPIL4, PPM1B, PPM1D, PPM1G, PPM1H, PPME1, PPOX, PPP1CB, PPP1CC, PPP1R12C, PPP1R13L, PPP1R14B, PPP1R21, PPP1R27, PPP1R35, PPP1R37, PPP1R3C, PPP1R3D, PPP1R3E, PPP1R7, PPP1R8, PPP1R9B, PPP2CB, PPP2R3B, PPP2R3C,
PPP2R5A, PPP3CA, PPP3CA-DT, PPP3CB, PPP3R1, PPP4C, PPP4R3A, PPP4R3B, PPP6C, PPP6R1, PPP6R2, PPP6R3, PPRC1, PRADC1, PRCC, PRCP, PRDM10, PRDM10-DT, PRDX1, PRDX2, PRDX3, PRDX5, PRDX6, PRECSIT, PRELID2,
PREP, PREPL, PRH1-PRR4, PRICKLE4, PRIM1, PRIM2, PRKAA1, PRKAB2, PRKACA, PRKAG1, PRKAR1A, PRKCD, PRKCE, PRKCI, PRKCSH, PRKDC, PRKRA, PRKRIP1, PRM1, PRM3, PRMT1, PRMT2, PRMT3, PRMT5, PRMT7,
PRND, PRNP, PROC, PROCA1, PRODH2, PRORP, PRORSD1P, PROS1, PROSER1, PROX1, PROZ, PRP4K, PRPF18, PRPF31, PRPF38A, PRPF38B, PRPF39, PRPF4, PRPF40A, PRPF40B, PRPF6, PRPSAP1, PRR11, PRR12, PRR13,
PRR14, PRR35, PRRC2C, PRRG2, PRRT2, PRUNE1, PRXL2A, PRXL2C, PSAT1, PSCA, PSD, PSIP1, PSMA2, PSMA3, PSMA3-AS1, PSMA5, PSMA6, PSMA7, PSMB1, PSMB10, PSMB2, PSMB3, PSMB4, PSMB5, PSMB6,
PSMB7, PSMC2, PSMC3, PSMC3IP, PSMC4, PSMC5, PSMC6, PSMD1, PSMD12, PSMD13, PSMD14, PSMD3, PSMD4, PSMD7, PSMD9, PSME1, PSME2, PSME3, PSME4, PSMG1, PSMG3, PSMG4, PSPH, PSRC1, PTBP1,
PTCD1, PTCD2, PTCD3, PTDSS1, PTEN, PTGDR2, PTGES3, PTGR2, PTGR3, PTK6, PTMA, PTMS, PTP4A1, PTP4A2, PTPA, PTPDC1, PTPMT1, PTPN1, PTPN18, PTPN23, PTPN4, PTPRG, PTPRH, PTPRK, PTPRS,
PTPRU, PTRH2, PTRHD1, PTS, PTTG1IP, PUM1, PUM3, PUS1, PUS10, PUSL1, PVALEF, PWP1, PWP2, PWWP2A, PWWP2B, PXDC1, PXT1, PYCR2, PYGB, PYGL, PYM1, PYROXD1, QARS, QDPR, QKI,
QNG1, QPCTL, QPRT, QRICH1, QTGAL, QTRT1, QTRT2, R3HDM1, RAB10, RAB11A, RAB11B, RAB11FIP1, RAB14, RAB17, RAB18, RAB1A, RAB1B, RAB23, RAB26, RAB28, RAB2B, RAB30, RAB33B, RAB34, RAB3D,
RAB3GAP1, RAB3GAP2, RAB42, RAB5A, RAB5B, RAB5C, RAB5IF, RAB7A, RABEP2, RABEPK, RABGAP1, RABGEF1, RABGGTA, RABGGTB, RABIF, RABL3, RABL6, RACGAP1, RACK1, RAD1, RAD17, RAD18, RAD23A, RAD23B, RAD50,
RAD51, RAD51AP2, RAD51C, RAD51D, RAD51L3-RFFL, RAD52, RAD54L, RAD9B, RAE1, RAF1, RALB, RALGAPA1, RALGAPA2, RALGAPB, RALGPS2, RALY, RAMAC, RAMP1, RANBP1, RANBP2, RANBP3, RANBP6, RANBP9, RANGAP1, RAP1GAP,
RAP2A, RAP2B, RAPGEF1, RAPGEF5, RAPGEF6, RAPH1, RARA, RARS1, RARS2, RASA4CP, RASSF10, RASSF7, RB1CC1, RBAK, RBAK-RBAKDN, RBBP4, RBBP5, RBBP6, RBBP9, RBCK1, RBFA, RBKS, RBL1, RBL2, RBM12

Link: http://www.ncbi.nlm.nih.gov/gene/8930
